Organism: Homo sapiens
Source: Harmonizome dataset InterPro Predicted Protein Domain Annotations
Set type: protein domain
Association: protein-protein domain associations by sequence similarity to domain signatures
Measurement: association by computational motif search

Genes (9):
EEPD1 ERCC1 ERCC4 FAAP24 FANCM KIF22 SRBD1 SUPT6H TEFM

Gene set: RuvA domain 2-like
Link: https://www.ebi.ac.uk/interpro/entry/IPR010994
